hypogonadotropic hypogonadism 8 with or without anosmia
Caenorhabditis elegans, Alliance of Genome Resources disease annotations

A hypogonadotropic hypogonadism that has material basis in homozygous or compound heterozygous mutation in the KISS1R gene on chromosome 19p13, sometimes in association with mutation in other genes.

Identifier: DOID:0090074
Synonyms: HH8
Parent terms: is a autosomal recessive disease; is a hypogonadotropic hypogonadism; is a Olfaction Disorders
Evidence codes: IEA electronic annotation

Associated genes (1):
- npr-9 (Galanin-like G-protein coupled receptor npr-9): implicated via orthology, IEA based on KISS1R (Hsa)
